yin
Homo sapiens, Harmonizome dataset GeneRIF Biological Term Annotations

Set type: biological term
Association: gene-biological term associations from literature-supported statements describing functions of genes
Measurement: association by literature curation

Genes (24):
ADORA2A AGT BIRC5 CREBBP CYP3A4 CYP3A5 EPAS1 FCGR2A IL1RN KDR NR1I2 PEBP1 PIAS4 PTEN SERPINB7 SLC15A2 STAR TNFRSF10B TNFRSF8 TNFSF10 TPH2 UBC VEGFA YY1
